Organism: Homo sapiens
Source: CellMarker 2.0
Tissue: Amniotic fluid
Condition: normal

Marker genes (1):
- KRT15 (keratin 15): reported as CK15; experiment (PMID 31273189)

Cell type: Hair follicle cell, Amniotic fluid
Cell Ontology: CL:0002559
Papers: Overexpression of Nanog in amniotic fluid-derived mesenchymal stem cells accelerates dermal papilla cell activity and promotes hair follicle regeneration. Experimental & molecular medicine 2019 (PMID 31273189)
